ZNF177 (Homo sapiens): relations recorded in curated interaction databases

ZNF177 interacts with ARHGAP21 (BioGRID) [PMID 25416956]; BOLA2 (BioGRID) [PMID 32296183]; BOLA2B (BioGRID) [PMID 32296183]; CANX (IntAct/BioGRID) [PMID 30021884]; CIB3 (IntAct/BioGRID) [PMID 32296183]; CSNK2A1 (IntAct/BioGRID) [PMID 32296183]; CT55 (IntAct/BioGRID) [PMID 32296183]; EXOC8 (IntAct/BioGRID) [PMID 32296183]; LMO1 (IntAct/BioGRID) [PMID 32296183]; MID2 (IntAct/BioGRID) [PMID 32296183]; MLH1 (IntAct/BioGRID) [PMID 32296183]; PMVK (IntAct/BioGRID) [PMID 32296183]; PRKAB2 (IntAct/BioGRID) [PMID 32296183]; PRKAR1B (IntAct/BioGRID) [PMID 32296183]; PSMB1 (IntAct/BioGRID) [PMID 32296183]; RHOU (BioGRID) [PMID 26598620]; SLC37A3 (IntAct/BioGRID) [PMID 21988832]; SNAP25 (IntAct/BioGRID) [PMID 32296183]; SNAPC5 (IntAct/BioGRID) [PMID 32296183]; TP53 (BioGRID) [PMID 32807901]; TRAF4 (IntAct/BioGRID) [PMID 32296183]; ZGPAT (IntAct/BioGRID) [PMID 32296183].